PSMB1
Homo sapiens, Harmonizome dataset NURSA Protein-Protein Interactions

proteasome (prosome, macropain) subunit, beta type, 1. The proteasome is a multicatalytic proteinase complex with a highly ordered ring-shaped 20S core structure. The core structure is composed of 4 rings of 28 non-identical subunits; 2 rings are composed of 7 alpha subunits and 2 rings are composed of 7 beta subunits. Proteasomes are distributed throughout eukaryotic cells at a high concentration and cleave peptides in an ATP/ubiquitin-dependent process in a non-lysosomal pathway. An essential function of a modified proteasome, the immunoproteasome, is the processing of class I MHC peptides. This gene encodes a member of the proteasome B-type family, also known as the T1B family, that is a 20S core beta subunit. This gene is tightly linked to the TBP (TATA-binding protein) gene in human and in mouse, and is transcribed in the opposite orientation in both species. [provided by RefSeq, Jul 2008] (NCBI Entrez Gene Database, 5689)

Link: http://www.ncbi.nlm.nih.gov/gene/5689
Set type: interacting protein
Association: protein-protein associations by co-occurrence of proteins in complexes recovered using IP-MS
Measurement: protein complex by immuno-precipitation followed by mass spectrometry

Genes (1):
PSMB5
